Rreb1
Mus musculus, miEAA, miRTarBase mature

microRNAs (2):
mmu-miR-143-3p, mmu-miR-145a-5p
